# phosphatase inhibitor activity

Organism: Mus musculus
Source: Gene Ontology annotations
Aspect: molecular function
Evidence codes: IBA biological aspect of ancestor; IDA direct assay; IEA electronic annotation; ISO sequence orthology; ISS sequence or structural similarity

Binds to and stops, prevents or reduces the activity of a phosphatase.

Genes annotated directly (11):
- Anp32e (acidic nuclear phosphoprotein 32 family member E): enables, IDA PMID:11430900; IBA
- Arpp19 (cAMP-regulated phosphoprotein 19): enables, ISS
- Ctnnd1 (catenin delta 1): enables, ISO
- Ensa (endosulfine alpha): enables, ISS
- Ppp1r14b (protein phosphatase 1, regulatory inhibitor subunit 14B): enables, ISO; IEA
- Ppp1r14bl (protein phosphatase 1, regulatory inhibitor subunit 14B like): enables, IEA
- Ppp1r14c (protein phosphatase 1, regulatory inhibitor subunit 14C): enables, IEA
- Ppp1r17 (protein phosphatase 1, regulatory subunit 17): enables, ISO; IEA
- Styxl1 (serine/threonine/tyrosine interacting-like 1): enables, ISO
- Tesc (tescalcin): enables, IDA PMID:14661968; IBA
- Uri1 (URI1, prefoldin-like chaperone): enables, IBA

Further genes annotated to more specific terms (41):
Ppp1r1b, Styx, Myoz1, Hsp90b1, Cry2, Sirpa, Ppp1r11, Ppme1, Ppp1r14a, Ppp1r2, Ppp1r26, Ywhae, Ppp1r9b, Pabir1, Tiprl, Bod1, Pabir2, Ptn, Ppp4r4, Ppp1r8, Smtnl1, Tmem225, Cabin1, Ppp1r10, Pabir3,
Mgat5, Cmya5, Igfbp2, Trir, Lgals3, Tprn, Lmtk2, Ppp1r14d, Rcan1, Sbf1, Cip2a, Ppp1r1a, Ywhab, Ppp1r1c, Prr3, 2810408A11Rik

Identifier: GO:0019212
Parent terms: is a enzyme inhibitor activity; is a phosphatase regulator activity
Child terms with annotated genes: pseudophosphatase activity (3); protein phosphatase inhibitor activity (45)
